# GUCCCGG

Organism: Homo sapiens
Source: miEAA, miRBase Seed family mature

microRNAs (1):
- hsa-miR-4449
